Gene list: cdkn2b
Species: Homo sapiens
Database: Harmonizome dataset GeneRIF Biological Term Annotations
Description: cyclin-dependent kinase inhibitor 2B (p15, inhibits CDK4). This gene lies adjacent to the tumor suppressor gene CDKN2A in a region that is frequently mutated and deleted in a wide variety of tumors. This gene encodes a cyclin-dependent kinase inhibitor, which forms a complex with CDK4 or CDK6, and prevents the activation of the CDK kinases, thus the encoded protein functions as a cell growth regulator that controls cell cycle G1 progression. The expression of this gene was found to be dramatically induced by TGF beta, which suggested its role in the TGF beta induced growth inhibition. Two alternatively spliced transcript variants of this gene, which encode distinct proteins, have been reported. [provided by RefSeq, Jul 2008] (NCBI Entrez Gene Database, 1030)
Set type: biological term
Association: gene-biological term associations from literature-supported statements describing functions of genes
Measurement: association by literature curation

Genes (20):
ARNT, CDKN1A, CDKN1B, CDKN2A, CDKN2B, CDKN2B-AS1, CDKN2C, FHIT, ID1, ID3, MTAP, PTCH1, PYCARD, RARB, RASSF1, RTEL1, SIX1, TMCO1, TP53, ZBTB17
